# double-stranded RNA binding

Organism: Arabidopsis thaliana
Source: Gene Ontology annotations
Aspect: molecular function
Evidence codes: EXP inferred from experiment; IBA biological aspect of ancestor; IDA direct assay; IEA electronic annotation; IPI physical interaction

Binding to double-stranded RNA.

Genes annotated directly (16):
- AT1G49590 (C2H2 and C2HC zinc fingers superfamily protein): enables, IDA PMID:23524848
- AT2G15270 (PRKR-interacting protein): enables, IEA; IBA
- AT3G01920 (DHBP synthase RibB-like alpha/beta domain-containing protein): enables, IEA
- AT5G59390 (XH/XS domain-containing protein): enables, IDA PMID:35205382; IBA
- AT5G60590 (DHBP synthase RibB-like alpha/beta domain-containing protein): enables, IEA
- DCL1 (dicer-like 1): enables, IDA PMID:15821876; EXP (has input RNAcentral:URS0000791AEB_3702) PMID:26101256; IPI with RNAcentral:URS0000791AEB_3702 PMID:26101256
- DCL3 (dicer-like 3): enables, IDA PMID:15821876
- DRB2 (dsRNA-binding protein 2): enables, IDA PMID:15821876; IEA; IBA
- DRB3 (dsRNA-binding protein 3): enables, IEA; IBA
- DRB4 (double-stranded-RNA-binding protein 4): enables, IDA PMID:15821876; IEA; IBA
- DRB5 (dsRNA-binding protein 5): enables, IDA PMID:15821876; IEA; IBA
- FDM1 (XH/XS domain-containing protein): enables, IDA PMID:22302148; IBA
- HYL1 (dsRNA-binding domain-like superfamily protein): enables, IDA PMID:11148283; IDA PMID:15821876; IEA; IBA
- SGS3 (XS domain-containing protein / XS zinc finger domain-containing protein-like protein): enables, IDA (has input RNAcentral:URS00005C2DB4_3702; has input UniProtKB:Q1EBS9; part of miRNA-mediated gene silencing by inhibition of translation) PMID:34192539
- UAP56a (DEAD/DEAH box RNA helicase family protein): enables, IDA PMID:23555998; IEA
- UAP56b (DEAD/DEAH box RNA helicase family protein): enables, IDA PMID:23555998; IEA

Genes annotated directly: enables, IBA (13):
AT4G37510, IDN2, FDM4, APTX, FDM2, FDM5, AT4G01780, AT1G26370, AT4G01180, AT3G29375, FDM3, NFD2, AT1G01760

Identifier: GO:0003725
Synonyms: dsRNA binding
Parent terms: is a RNA binding
